Organism: Homo sapiens
Source: Enrichr library Rummagene signatures
Set type: gene sets mined from supplementary tables of open-access papers
Resource: https://rummagene.com/

Labelled up (26):
- TLE3 (TLE family member 3, transcriptional corepressor)
- FOSB (FosB proto-oncogene, AP-1 transcription factor subunit)
- BARHL2 (BarH like homeobox 2)
- ESRRG (estrogen related receptor gamma)
- BCL6 (BCL6 transcription repressor)
- ATF7 (activating transcription factor 7)
- EGR1 (early growth response 1)
- CBFA2T3 (CBFA2/RUNX1 partner transcriptional co-repressor 3)
- SSBP3 (single stranded DNA binding protein 3)
- NCOR2 (nuclear receptor corepressor 2)
- PPARD (peroxisome proliferator activated receptor delta)
- EPAS1 (endothelial PAS domain protein 1)
- IL16 (interleukin 16)
- HIPK2 (homeodomain interacting protein kinase 2)
- KDM6B (lysine demethylase 6B)
- FOXK1 (forkhead box K1)
- SP2 (Sp2 transcription factor)
- FOXO3 (forkhead box O3)
- NPAS4 (neuronal PAS domain protein 4)
- EGR4 (early growth response 4)
- AEBP1 (AE binding protein 1)
- ZMIZ1 (zinc finger MIZ-type containing 1)
- MAZ (MYC associated zinc finger protein)
- POLR3K (RNA polymerase III subunit K)
- HIVEP3 (HIVEP zinc finger 3)
- NR4A1 (nuclear receptor subfamily 4 group A member 1)

Gene set: PMC5355427-Data Sheet 3.XLSX-TFs Up Regulated After REMSD-Transcription Factors Up Regulated After REMS Deprivation
Study: PMC5355427
